Organism: Bos taurus
Source: Gene Ontology annotations
Aspect: biological process
Evidence codes: IEA electronic annotation

Genes annotated directly (2):
- EDN1 (endothelin 1): involved in, IEA
- IGF1 (insulin like growth factor 1): involved in, IEA

GO term: positive regulation of cell growth involved in cardiac muscle cell development
Any process that increases the rate, frequency, or extent of the growth of a cardiac muscle cell, where growth contributes to the progression of the cell over time from its initial formation to its mature state.
Identifier: GO:0061051
Parent terms: is a positive regulation of cardiac muscle hypertrophy; is a positive regulation of cell growth; is a positive regulation of striated muscle cell differentiation; is a positive regulation of cardiac muscle tissue growth; is a regulation of cell growth involved in cardiac muscle cell development
Regulates: positively regulates cell growth involved in cardiac muscle cell development
